Organism: Homo sapiens
Source: Comparative Toxicogenomics Database

Marker or mechanism genes (22):
- ADCY1 (adenylate cyclase 1): PMID 16914643
- ADCY8 (adenylate cyclase 8): PMID 16914643
- CNTNAP2 (contactin associated protein 2): PMID 21962519
- CRHR1 (corticotropin releasing hormone receptor 1): PMID 19339610
- DISC1 (DISC1 scaffold protein): PMID 26754951
- DRD1 (dopamine receptor D1): PMID 24418703
- DRD2 (dopamine receptor D2): PMID 1975278, 24418703
- FOS (Fos proto-oncogene, AP-1 transcription factor subunit): PMID 18355967
- GABBR1 (gamma-aminobutyric acid type B receptor subunit 1): PMID 16990508
- GIT1 (GIT ArfGAP 1): PMID 21499268
- GRIA1 (glutamate ionotropic receptor AMPA type subunit 1): PMID 18171924, 19036973
- GRIA2 (glutamate ionotropic receptor AMPA type subunit 2): PMID 18171924
- HTR2A (5-hydroxytryptamine receptor 2A): PMID 16300424, 19347958
- IL2 (interleukin 2): PMID 8241462
- MAP6 (microtubule associated protein 6): PMID 16046005
- NGF (nerve growth factor): PMID 1661212
- NPS (neuropeptide S): PMID 19339610
- NPY (neuropeptide Y): PMID 19063928
- NTRK2 (neurotrophic receptor tyrosine kinase 2): PMID 20826313, 20947769
- SLC6A3 (solute carrier family 6 member 3): PMID 18347339, 18588534
- SNCG (synuclein gamma): PMID 18588534
- TH (tyrosine hydroxylase): PMID 9822156

Therapeutic target genes (10):
- ADORA2A (adenosine A2a receptor): PMID 15187444
- BCHE (butyrylcholinesterase): PMID 12019200
- CALCA (calcitonin related polypeptide alpha): PMID 6293644, 6686863
- CCK (cholecystokinin): PMID 3561887, 3735805
- DRD3 (dopamine receptor D3): PMID 16026479
- GCG (glucagon): PMID 9798264
- HTR2C (5-hydroxytryptamine receptor 2C): PMID 19347958
- NPPC (natriuretic peptide C): PMID 11860464
- NTS (neurotensin): PMID 3748325, 6682440
- OXT (oxytocin/neurophysin I prepropeptide): PMID 18092152

Disease: Hyperkinesis
Identifier: MESH:D006948
